microRNA set: SERPINA1
Species: Homo sapiens
Database: miEAA, NPInter mature

microRNAs (27):
hsa-miR-4262, hsa-miR-573, hsa-miR-181b-5p, hsa-miR-181c-3p, hsa-miR-214-3p, hsa-miR-1286, hsa-miR-34c-3p, hsa-miR-455-3p, hsa-miR-501-3p, hsa-miR-466, hsa-miR-34b-3p, hsa-miR-761, hsa-miR-3129-5p, hsa-miR-145-3p, hsa-miR-149-3p, hsa-miR-130a-3p, hsa-miR-30b-3p, hsa-miR-1207-3p, hsa-miR-140-3p, hsa-miR-570-3p, hsa-miR-3174, hsa-miR-181d-5p, hsa-miR-920, hsa-miR-3167, hsa-miR-4267,
hsa-miR-384, hsa-miR-181a-3p
